negative regulation of pentose-phosphate shunt
Bos taurus, Gene Ontology annotations

Any process that stops, prevents or reduces the frequency, rate or extent of pentose-phosphate shunt.

Identifier: GO:1905856
Parent terms: is a regulation of pentose-phosphate shunt; is a negative regulation of purine nucleotide metabolic process
Regulates: negatively regulates pentose-phosphate shunt
Aspect: biological process
Evidence codes: IEA electronic annotation

Genes annotated directly (1):
- ALDOB (aldolase, fructose-bisphosphate B): involved in, IEA
